GO term: spermine transport
Species: Saccharomyces cerevisiae S288C
Database: Gene Ontology annotations
Description: The directed movement of spermine, N,N-bis(3-aminopropyl)-1,4-diaminobutane, a polyamine formed by the transfer of a propylamine group from decarboxylated S-adenosylmethionine to spermidine, into, out of or within a cell, or between cells, by means of some agent such as a transporter or pore.
Identifier: GO:0000296
Parent terms: is a polyamine transport
Child terms with annotated genes: spermine transmembrane transport (4)
Aspect: biological process
Evidence codes: IBA biological aspect of ancestor; IDA direct assay; IGI genetic interaction; IMP mutant phenotype

Genes annotated directly (6):
- PTK1 (putative serine/threonine protein kinase PTK1): involved in, IGI with PTK1 PMID:7488221
- TPO4 (Tpo4p): involved in, IMP PMID:11171066; IBA
- TPO3 (spermine transporter): involved in, IMP PMID:11171066; IBA
- TPO1 (polyamine transporter TPO1): involved in, IMP PMID:11171066; IDA PMID:15637075; IMP PMID:15637075; IMP PMID:9920864
- PTK2 (protein kinase PTK2): involved in, IMP PMID:8920934
- TPO2 (spermine transporter): involved in, IMP PMID:11171066; IBA
